# cellular response to progesterone stimulus

Organism: Canis lupus familiaris
Source: Gene Ontology annotations
Aspect: biological process
Evidence codes: IEA electronic annotation

Any process that results in a change in state or activity of a cell (in terms of movement, secretion, enzyme production, gene expression, etc.) as a result of a progesterone stimulus.

Genes annotated directly (1):
- VPS54 (VPS54 subunit of GARP complex): involved in, IEA

Identifier: GO:0071393
Parent terms: is a response to progesterone; is a cellular response to steroid hormone stimulus; is a cellular response to ketone
